GO0035088 establishment or maintenance of apical basal cell polarity
Mus musculus, miEAA, miRWalk GO mature

microRNAs (5):
mmu-miR-301b-3p mmu-miR-133a-3p mmu-miR-124-3p mmu-miR-1a-3p mmu-miR-340-5p
